competitive fitness: normal (part 1 of 4)
Candida albicans SC5314, Candida Genome Database phenotype annotations

The ability of a mutant strain to grow or survive under conditions of direct competition with wild type or other mutants.

Genes whose perturbation gives this phenotype (544):
- ABP1: null, homozygous diploid, competitive growth, growth in BALB/c mouse host, R\I score is the median log2(R/I) value representing abundance of the mutant in recovered pool relat PMID:20543849
- ACF2: null, homozygous diploid, competitive growth, growth in BALB/c mouse host, R\I score is the median log2(R/I) value representing abundance of the mutant in recovered pool relat PMID:20543849
- ADP1: null, homozygous diploid, competitive growth, growth in BALB/c mouse host, R\I score is the median log2(R/I) value representing abundance of the mutant in recovered pool relat PMID:20543849
- ADR1: null, homozygous diploid, competitive growth, growth in BALB/c mouse host, R\I score is the median log2(R/I) value representing abundance of the mutant in recovered pool relat PMID:20543849
- AHR1: null, homozygous diploid, competitive growth, growth in BALB/c mouse host, R\I score is the median log2(R/I) value representing abundance of the mutant in recovered pool relat PMID:20543849
- ALI1: null, homozygous diploid, competitive growth, growth in BALB/c mouse host, R\I score is the median log2(R/I) value representing abundance of the mutant in recovered pool relat PMID:20543849
- ALS5 (Als5p): null, homozygous diploid, competitive growth, growth in BALB/c mouse host, R\I score is the median log2(R/I) value representing abundance of the mutant in recovered pool relat PMID:20543849
- AOX1: null, homozygous diploid, competitive growth, growth in BALB/c mouse host, R\I score is the median log2(R/I) value representing abundance of the mutant in recovered pool relat PMID:20543849
- AOX2: null, homozygous diploid, classical genetics, normal fitness within host PMID:37500616
- APM1 (Apm1p): null, homozygous diploid, competitive growth, growth in BALB/c mouse host, R\I score is the median log2(R/I) value representing abundance of the mutant in recovered pool relat PMID:20543849
- ARF3: null, homozygous diploid, competitive growth, growth in BALB/c mouse host, R\I score is the median log2(R/I) value representing abundance of the mutant in recovered pool relat PMID:20543849
- ARL3: null, homozygous diploid, competitive growth, growth in BALB/c mouse host, R\I score is the median log2(R/I) value representing abundance of the mutant in recovered pool relat PMID:20543849
- ARO80: null, homozygous diploid, competitive growth, growth in BALB/c mouse host, R\I score is the median log2(R/I) value representing abundance of the mutant in recovered pool relat PMID:20543849
- ARR3: null, homozygous diploid, competitive growth, growth in BALB/c mouse host, R\I score is the median log2(R/I) value representing abundance of the mutant in recovered pool relat PMID:20543849
- ASG1: null, homozygous diploid, competitive growth, growth in BALB/c mouse host, R\I score is the median log2(R/I) value representing abundance of the mutant in recovered pool relat PMID:20543849
- ASM3: null, homozygous diploid, competitive growth, growth in BALB/c mouse host, R\I score is the median log2(R/I) value representing abundance of the mutant in recovered pool relat PMID:20543849
- ATG15 (triglyceride lipase): null, homozygous diploid, competitive growth, growth in BALB/c mouse host, R\I score is the median log2(R/I) value representing abundance of the mutant in recovered pool relat PMID:20543849
- ATS1: null, homozygous diploid, competitive growth, growth in BALB/c mouse host, R\I score is the median log2(R/I) value representing abundance of the mutant in recovered pool relat PMID:20543849
- AXL1: null, homozygous diploid, competitive growth, growth in BALB/c mouse host, R\I score is the median log2(R/I) value representing abundance of the mutant in recovered pool relat PMID:20543849
- BEM3: null, homozygous diploid, competitive growth, growth in BALB/c mouse host, R\I score is the median log2(R/I) value representing abundance of the mutant in recovered pool relat PMID:20543849
- BRG1: null, homozygous diploid, competitive growth, growth in BALB/c mouse host, R\I score is the median log2(R/I) value representing abundance of the mutant in recovered pool relat PMID:20543849
- BTA1: null, homozygous diploid, competitive growth, growth in BALB/c mouse host, R\I score is the median log2(R/I) value representing abundance of the mutant in recovered pool relat PMID:20543849
- BUR2: null, homozygous diploid, competitive growth, growth in BALB/c mouse host, R\I score is the median log2(R/I) value representing abundance of the mutant in recovered pool relat PMID:20543849
- C1_12860C_A: null, homozygous diploid, competitive growth, growth in BALB/c mouse host, R\I score is the median log2(R/I) value representing abundance of the mutant in recovered pool relat PMID:20543849
- C1_13530W_A: null, homozygous diploid, competitive growth, growth in BALB/c mouse host, R\I score is the median log2(R/I) value representing abundance of the mutant in recovered pool relat PMID:20543849
- C2_04410W_A: null, homozygous diploid, competitive growth, growth in BALB/c mouse host, R\I score is the median log2(R/I) value representing abundance of the mutant in recovered pool relat PMID:20543849
- C5_02400W_A: null, homozygous diploid, competitive growth, growth in BALB/c mouse host, R\I score is the median log2(R/I) value representing abundance of the mutant in recovered pool relat PMID:20543849
- CAALFM_C102100WA: null, homozygous diploid, competitive growth, growth in BALB/c mouse host, R\I score is the median log2(R/I) value representing abundance of the mutant in recovered pool relat PMID:20543849
- CAALFM_C103470CA: null, homozygous diploid, competitive growth, growth in BALB/c mouse host, R\I score is the median log2(R/I) value representing abundance of the mutant in recovered pool relat PMID:20543849
- CAALFM_C103600WA: null, homozygous diploid, competitive growth, growth in BALB/c mouse host, R\I score is the median log2(R/I) value representing abundance of the mutant in recovered pool relat PMID:20543849
- CAALFM_C103870CA: null, homozygous diploid, competitive growth, growth in BALB/c mouse host, R\I score is the median log2(R/I) value representing abundance of the mutant in recovered pool relat PMID:20543849
- CAALFM_C103920CA: null, homozygous diploid, competitive growth, growth in BALB/c mouse host, R\I score is the median log2(R/I) value representing abundance of the mutant in recovered pool relat PMID:20543849
- CAALFM_C103990WA: null, homozygous diploid, competitive growth, growth in BALB/c mouse host, R\I score is the median log2(R/I) value representing abundance of the mutant in recovered pool relat PMID:20543849
- CAALFM_C104090CA: null, homozygous diploid, competitive growth, growth in BALB/c mouse host, R\I score is the median log2(R/I) value representing abundance of the mutant in recovered pool relat PMID:20543849
- CAALFM_C104150CA: null, homozygous diploid, competitive growth, growth in BALB/c mouse host, R\I score is the median log2(R/I) value representing abundance of the mutant in recovered pool relat PMID:20543849
- CAALFM_C104460CA: null, homozygous diploid, competitive growth, growth in BALB/c mouse host, R\I score is the median log2(R/I) value representing abundance of the mutant in recovered pool relat PMID:20543849
- CAALFM_C104640WA: null, homozygous diploid, competitive growth, growth in BALB/c mouse host, R\I score is the median log2(R/I) value representing abundance of the mutant in recovered pool relat PMID:20543849
- CAALFM_C104780CA: null, homozygous diploid, competitive growth, growth in BALB/c mouse host, R\I score is the median log2(R/I) value representing abundance of the mutant in recovered pool relat PMID:20543849
- CAALFM_C104800CA: null, homozygous diploid, competitive growth, growth in BALB/c mouse host, R\I score is the median log2(R/I) value representing abundance of the mutant in recovered pool relat PMID:20543849
- CAALFM_C104860WA: null, homozygous diploid, competitive growth, growth in BALB/c mouse host, R\I score is the median log2(R/I) value representing abundance of the mutant in recovered pool relat PMID:20543849
- CAALFM_C104930CA: null, homozygous diploid, competitive growth, growth in BALB/c mouse host, R\I score is the median log2(R/I) value representing abundance of the mutant in recovered pool relat PMID:20543849
- CAALFM_C104960CA (SCF ubiquitin ligase complex subunit): null, homozygous diploid, competitive growth, growth in BALB/c mouse host, R\I score is the median log2(R/I) value representing abundance of the mutant in recovered pool relat PMID:20543849
- CAALFM_C105320CA: null, homozygous diploid, competitive growth, growth in BALB/c mouse host, R\I score is the median log2(R/I) value representing abundance of the mutant in recovered pool relat PMID:20543849
- CAALFM_C105440CA: null, homozygous diploid, competitive growth, growth in BALB/c mouse host, R\I score is the median log2(R/I) value representing abundance of the mutant in recovered pool relat PMID:20543849
- CAALFM_C105890WA: null, homozygous diploid, competitive growth, growth in BALB/c mouse host, R\I score is the median log2(R/I) value representing abundance of the mutant in recovered pool relat PMID:20543849
- CAALFM_C105990CA: null, homozygous diploid, competitive growth, growth in BALB/c mouse host, R\I score is the median log2(R/I) value representing abundance of the mutant in recovered pool relat PMID:20543849
- CAALFM_C106160WA: null, homozygous diploid, competitive growth, growth in BALB/c mouse host, R\I score is the median log2(R/I) value representing abundance of the mutant in recovered pool relat PMID:20543849
- CAALFM_C106200WA: null, homozygous diploid, competitive growth, growth in BALB/c mouse host, R\I score is the median log2(R/I) value representing abundance of the mutant in recovered pool relat PMID:20543849
- CAALFM_C106250WA: null, homozygous diploid, competitive growth, growth in BALB/c mouse host, R\I score is the median log2(R/I) value representing abundance of the mutant in recovered pool relat PMID:20543849
- CAALFM_C106660WA: null, homozygous diploid, competitive growth, growth in BALB/c mouse host, R\I score is the median log2(R/I) value representing abundance of the mutant in recovered pool relat PMID:20543849
- CAALFM_C106720CA: null, homozygous diploid, competitive growth, growth in BALB/c mouse host, R\I score is the median log2(R/I) value representing abundance of the mutant in recovered pool relat PMID:20543849
- CAALFM_C106920CA (uncharacterized protein): null, homozygous diploid, competitive growth, growth in BALB/c mouse host, R\I score is the median log2(R/I) value representing abundance of the mutant in recovered pool relat PMID:20543849
- CAALFM_C107220WA: null, homozygous diploid, competitive growth, growth in BALB/c mouse host, R\I score is the median log2(R/I) value representing abundance of the mutant in recovered pool relat PMID:20543849
- CAALFM_C107480CA: null, homozygous diploid, competitive growth, growth in BALB/c mouse host, R\I score is the median log2(R/I) value representing abundance of the mutant in recovered pool relat PMID:20543849
- CAALFM_C107640CA: null, homozygous diploid, competitive growth, growth in BALB/c mouse host, R\I score is the median log2(R/I) value representing abundance of the mutant in recovered pool relat PMID:20543849
- CAALFM_C108800WA: null, homozygous diploid, competitive growth, growth in BALB/c mouse host, R\I score is the median log2(R/I) value representing abundance of the mutant in recovered pool relat PMID:20543849
- CAALFM_C108860CA: null, homozygous diploid, competitive growth, growth in BALB/c mouse host, R\I score is the median log2(R/I) value representing abundance of the mutant in recovered pool relat PMID:20543849
- CAALFM_C109240CA: null, homozygous diploid, competitive growth, growth in BALB/c mouse host, R\I score is the median log2(R/I) value representing abundance of the mutant in recovered pool relat PMID:20543849
- CAALFM_C109430WA: null, homozygous diploid, competitive growth, growth in BALB/c mouse host, R\I score is the median log2(R/I) value representing abundance of the mutant in recovered pool relat PMID:20543849
- CAALFM_C109780CA: null, homozygous diploid, competitive growth, growth in BALB/c mouse host, R\I score is the median log2(R/I) value representing abundance of the mutant in recovered pool relat PMID:20543849
- CAALFM_C110500WA: null, homozygous diploid, competitive growth, growth in BALB/c mouse host, R\I score is the median log2(R/I) value representing abundance of the mutant in recovered pool relat PMID:20543849
- CAALFM_C110540CA: null, homozygous diploid, competitive growth, growth in BALB/c mouse host, R\I score is the median log2(R/I) value representing abundance of the mutant in recovered pool relat PMID:20543849
- CAALFM_C110560CA: null, homozygous diploid, competitive growth, growth in BALB/c mouse host, R\I score is the median log2(R/I) value representing abundance of the mutant in recovered pool relat PMID:20543849
- CAALFM_C110810WA: null, homozygous diploid, competitive growth, growth in BALB/c mouse host, R\I score is the median log2(R/I) value representing abundance of the mutant in recovered pool relat PMID:20543849
- CAALFM_C111020WA: null, homozygous diploid, competitive growth, growth in BALB/c mouse host, R\I score is the median log2(R/I) value representing abundance of the mutant in recovered pool relat PMID:20543849
- CAALFM_C111140WA: null, homozygous diploid, competitive growth, growth in BALB/c mouse host, R\I score is the median log2(R/I) value representing abundance of the mutant in recovered pool relat PMID:20543849
- CAALFM_C111430WA: null, homozygous diploid, competitive growth, growth in BALB/c mouse host, R\I score is the median log2(R/I) value representing abundance of the mutant in recovered pool relat PMID:20543849
- CAALFM_C111580WA: null, homozygous diploid, competitive growth, growth in BALB/c mouse host, R\I score is the median log2(R/I) value representing abundance of the mutant in recovered pool relat PMID:20543849
- CAALFM_C112070CA: null, homozygous diploid, competitive growth, growth in BALB/c mouse host, R\I score is the median log2(R/I) value representing abundance of the mutant in recovered pool relat PMID:20543849
- CAALFM_C112170CA: null, homozygous diploid, competitive growth, growth in BALB/c mouse host, R\I score is the median log2(R/I) value representing abundance of the mutant in recovered pool relat PMID:20543849
- CAALFM_C112530CA (uncharacterized protein): null, homozygous diploid, competitive growth, growth in BALB/c mouse host, R\I score is the median log2(R/I) value representing abundance of the mutant in recovered pool relat PMID:20543849
- CAALFM_C112740WA: null, homozygous diploid, competitive growth, growth in BALB/c mouse host, R\I score is the median log2(R/I) value representing abundance of the mutant in recovered pool relat PMID:20543849
- CAALFM_C113770CA: null, homozygous diploid, competitive growth, growth in BALB/c mouse host, R\I score is the median log2(R/I) value representing abundance of the mutant in recovered pool relat PMID:20543849
- CAALFM_C113820CA: null, homozygous diploid, competitive growth, growth in BALB/c mouse host, R\I score is the median log2(R/I) value representing abundance of the mutant in recovered pool relat PMID:20543849
- CAALFM_C114060WA: null, homozygous diploid, competitive growth, growth in BALB/c mouse host, R\I score is the median log2(R/I) value representing abundance of the mutant in recovered pool relat PMID:20543849
- CAALFM_C114170WA: null, homozygous diploid, competitive growth, growth in BALB/c mouse host, R\I score is the median log2(R/I) value representing abundance of the mutant in recovered pool relat PMID:20543849
- CAALFM_C114200WA: null, homozygous diploid, competitive growth, growth in BALB/c mouse host, R\I score is the median log2(R/I) value representing abundance of the mutant in recovered pool relat PMID:20543849
- CAALFM_C200640WA: null, homozygous diploid, competitive growth, growth in BALB/c mouse host, R\I score is the median log2(R/I) value representing abundance of the mutant in recovered pool relat PMID:20543849
- CAALFM_C200650WA: null, homozygous diploid, competitive growth, growth in BALB/c mouse host, R\I score is the median log2(R/I) value representing abundance of the mutant in recovered pool relat PMID:20543849
- CAALFM_C201450CA: null, homozygous diploid, competitive growth, growth in BALB/c mouse host, R\I score is the median log2(R/I) value representing abundance of the mutant in recovered pool relat PMID:20543849
- CAALFM_C201910WA: null, homozygous diploid, competitive growth, growth in BALB/c mouse host, R\I score is the median log2(R/I) value representing abundance of the mutant in recovered pool relat PMID:20543849
- CAALFM_C202490CA: null, homozygous diploid, competitive growth, growth in BALB/c mouse host, R\I score is the median log2(R/I) value representing abundance of the mutant in recovered pool relat PMID:20543849
- CAALFM_C202520WA: null, homozygous diploid, competitive growth, growth in BALB/c mouse host, R\I score is the median log2(R/I) value representing abundance of the mutant in recovered pool relat PMID:20543849
- CAALFM_C202530WA: null, homozygous diploid, competitive growth, growth in BALB/c mouse host, R\I score is the median log2(R/I) value representing abundance of the mutant in recovered pool relat PMID:20543849
- CAALFM_C202920WA: null, homozygous diploid, competitive growth, growth in BALB/c mouse host, R\I score is the median log2(R/I) value representing abundance of the mutant in recovered pool relat PMID:20543849
- CAALFM_C203290WA: null, homozygous diploid, competitive growth, growth in BALB/c mouse host, R\I score is the median log2(R/I) value representing abundance of the mutant in recovered pool relat PMID:20543849
- CAALFM_C203490CA: null, homozygous diploid, competitive growth, growth in BALB/c mouse host, R\I score is the median log2(R/I) value representing abundance of the mutant in recovered pool relat PMID:20543849
- CAALFM_C203760CA: null, homozygous diploid, competitive growth, growth in BALB/c mouse host, R\I score is the median log2(R/I) value representing abundance of the mutant in recovered pool relat PMID:20543849
- CAALFM_C203780CA: null, homozygous diploid, competitive growth, growth in BALB/c mouse host, R\I score is the median log2(R/I) value representing abundance of the mutant in recovered pool relat PMID:20543849
- CAALFM_C204750WA: null, homozygous diploid, competitive growth, growth in BALB/c mouse host, R\I score is the median log2(R/I) value representing abundance of the mutant in recovered pool relat PMID:20543849
- CAALFM_C205640WA: null, homozygous diploid, competitive growth, growth in BALB/c mouse host, R\I score is the median log2(R/I) value representing abundance of the mutant in recovered pool relat PMID:20543849
- CAALFM_C205840WA: null, homozygous diploid, competitive growth, growth in BALB/c mouse host, R\I score is the median log2(R/I) value representing abundance of the mutant in recovered pool relat PMID:20543849
- CAALFM_C206140CA: null, homozygous diploid, competitive growth, growth in BALB/c mouse host, R\I score is the median log2(R/I) value representing abundance of the mutant in recovered pool relat PMID:20543849
- CAALFM_C206630CA: null, homozygous diploid, classical genetics PMID:37913825
- CAALFM_C207240CA: null, homozygous diploid, competitive growth, growth in BALB/c mouse host, R\I score is the median log2(R/I) value representing abundance of the mutant in recovered pool relat PMID:20543849
- CAALFM_C207250CA: null, homozygous diploid, competitive growth, growth in BALB/c mouse host, R\I score is the median log2(R/I) value representing abundance of the mutant in recovered pool relat PMID:20543849
- CAALFM_C207270WA: null, homozygous diploid, competitive growth, growth in BALB/c mouse host, R\I score is the median log2(R/I) value representing abundance of the mutant in recovered pool relat PMID:20543849
- CAALFM_C207810WA (uncharacterized protein): null, homozygous diploid, competitive growth, growth in BALB/c mouse host, R\I score is the median log2(R/I) value representing abundance of the mutant in recovered pool relat PMID:20543849
- CAALFM_C208620WA: null, homozygous diploid, competitive growth, growth in BALB/c mouse host, R\I score is the median log2(R/I) value representing abundance of the mutant in recovered pool relat PMID:20543849
- CAALFM_C208920WA (uncharacterized protein): null, homozygous diploid, competitive growth, growth in BALB/c mouse host, R\I score is the median log2(R/I) value representing abundance of the mutant in recovered pool relat PMID:20543849
- CAALFM_C208990CA: null, homozygous diploid, competitive growth, growth in BALB/c mouse host, R\I score is the median log2(R/I) value representing abundance of the mutant in recovered pool relat PMID:20543849
- CAALFM_C209050CA: null, homozygous diploid, competitive growth, growth in BALB/c mouse host, R\I score is the median log2(R/I) value representing abundance of the mutant in recovered pool relat PMID:20543849
- CAALFM_C209070CA: null, homozygous diploid, competitive growth, growth in BALB/c mouse host, R\I score is the median log2(R/I) value representing abundance of the mutant in recovered pool relat PMID:20543849
- CAALFM_C209570CA: null, homozygous diploid, competitive growth, growth in BALB/c mouse host, R\I score is the median log2(R/I) value representing abundance of the mutant in recovered pool relat PMID:20543849
- CAALFM_C209870WA: null, homozygous diploid, competitive growth, growth in BALB/c mouse host, R\I score is the median log2(R/I) value representing abundance of the mutant in recovered pool relat PMID:20543849
- CAALFM_C210630WA: null, homozygous diploid, competitive growth, growth in BALB/c mouse host, R\I score is the median log2(R/I) value representing abundance of the mutant in recovered pool relat PMID:20543849
- CAALFM_C210720CA: null, homozygous diploid, competitive growth, growth in BALB/c mouse host, R\I score is the median log2(R/I) value representing abundance of the mutant in recovered pool relat PMID:20543849
- CAALFM_C300210CA: null, homozygous diploid, competitive growth, growth in BALB/c mouse host, R\I score is the median log2(R/I) value representing abundance of the mutant in recovered pool relat PMID:20543849
- CAALFM_C300570CA: null, homozygous diploid, competitive growth, growth in BALB/c mouse host, R\I score is the median log2(R/I) value representing abundance of the mutant in recovered pool relat PMID:20543849
- CAALFM_C300640WA: null, homozygous diploid, competitive growth, growth in BALB/c mouse host, R\I score is the median log2(R/I) value representing abundance of the mutant in recovered pool relat PMID:20543849
- CAALFM_C301180CA: null, homozygous diploid, competitive growth, growth in BALB/c mouse host, R\I score is the median log2(R/I) value representing abundance of the mutant in recovered pool relat PMID:20543849
- CAALFM_C301260CA: null, homozygous diploid, competitive growth, growth in BALB/c mouse host, R\I score is the median log2(R/I) value representing abundance of the mutant in recovered pool relat PMID:20543849
- CAALFM_C301900CA: null, homozygous diploid, competitive growth, growth in BALB/c mouse host, R\I score is the median log2(R/I) value representing abundance of the mutant in recovered pool relat PMID:20543849
- CAALFM_C301940CA: null, homozygous diploid, competitive growth, growth in BALB/c mouse host, R\I score is the median log2(R/I) value representing abundance of the mutant in recovered pool relat PMID:20543849
- CAALFM_C302030WA: null, homozygous diploid, competitive growth, growth in BALB/c mouse host, R\I score is the median log2(R/I) value representing abundance of the mutant in recovered pool relat PMID:20543849
- CAALFM_C302120WA (uncharacterized protein): null, homozygous diploid, competitive growth, growth in BALB/c mouse host, R\I score is the median log2(R/I) value representing abundance of the mutant in recovered pool relat PMID:20543849
- CAALFM_C302190CA: null, homozygous diploid, competitive growth, growth in BALB/c mouse host, R\I score is the median log2(R/I) value representing abundance of the mutant in recovered pool relat PMID:20543849
- CAALFM_C302760CA: null, homozygous diploid, competitive growth, growth in BALB/c mouse host, R\I score is the median log2(R/I) value representing abundance of the mutant in recovered pool relat PMID:20543849
- CAALFM_C302770CA: null, homozygous diploid, competitive growth, growth in BALB/c mouse host, R\I score is the median log2(R/I) value representing abundance of the mutant in recovered pool relat PMID:20543849
- CAALFM_C302870CA: null, homozygous diploid, competitive growth, growth in BALB/c mouse host, R\I score is the median log2(R/I) value representing abundance of the mutant in recovered pool relat PMID:20543849
- CAALFM_C303080WA: null, homozygous diploid, competitive growth, growth in BALB/c mouse host, R\I score is the median log2(R/I) value representing abundance of the mutant in recovered pool relat PMID:20543849
- CAALFM_C303380WA: null, homozygous diploid, competitive growth, growth in BALB/c mouse host, R\I score is the median log2(R/I) value representing abundance of the mutant in recovered pool relat PMID:20543849
- CAALFM_C303440CA: null, homozygous diploid, competitive growth, growth in BALB/c mouse host, R\I score is the median log2(R/I) value representing abundance of the mutant in recovered pool relat PMID:20543849
- CAALFM_C303680WA: null, homozygous diploid, competitive growth, growth in BALB/c mouse host, R\I score is the median log2(R/I) value representing abundance of the mutant in recovered pool relat PMID:20543849
- CAALFM_C304310CA: null, homozygous diploid, competitive growth, growth in BALB/c mouse host, R\I score is the median log2(R/I) value representing abundance of the mutant in recovered pool relat PMID:20543849
- CAALFM_C304420WA: null, homozygous diploid, competitive growth, growth in BALB/c mouse host, R\I score is the median log2(R/I) value representing abundance of the mutant in recovered pool relat PMID:20543849
- CAALFM_C304790WA: null, homozygous diploid, competitive growth, growth in BALB/c mouse host, R\I score is the median log2(R/I) value representing abundance of the mutant in recovered pool relat PMID:20543849
- CAALFM_C305550CA: null, homozygous diploid, competitive growth, growth in BALB/c mouse host, R\I score is the median log2(R/I) value representing abundance of the mutant in recovered pool relat PMID:20543849
- CAALFM_C305680WA: null, homozygous diploid, competitive growth, growth in BALB/c mouse host, R\I score is the median log2(R/I) value representing abundance of the mutant in recovered pool relat PMID:20543849
- CAALFM_C305900WA: null, homozygous diploid, competitive growth, growth in BALB/c mouse host, R\I score is the median log2(R/I) value representing abundance of the mutant in recovered pool relat PMID:20543849
- CAALFM_C306990WA: null, homozygous diploid, competitive growth, growth in BALB/c mouse host, R\I score is the median log2(R/I) value representing abundance of the mutant in recovered pool relat PMID:20543849
- CAALFM_C307670WA: null, homozygous diploid, competitive growth, growth in BALB/c mouse host, R\I score is the median log2(R/I) value representing abundance of the mutant in recovered pool relat PMID:20543849
- CAALFM_C400080CA: null, homozygous diploid, competitive growth, growth in BALB/c mouse host, R\I score is the median log2(R/I) value representing abundance of the mutant in recovered pool relat PMID:20543849
- CAALFM_C400190WA: null, homozygous diploid, competitive growth, growth in BALB/c mouse host, R\I score is the median log2(R/I) value representing abundance of the mutant in recovered pool relat PMID:20543849
